Organism: Homo sapiens
Source: Enrichr library GeDiPNet 2023
Set type: genes associated with a disease
Resource: http://gedipnet.bicnirrh.res.in/

Genes (11):
- DSG2 (desmoglein 2)
- TMEM43 (transmembrane protein 43)
- DSP (desmoplakin)
- JUP (junction plakoglobin)
- TGFB3 (transforming growth factor beta 3)
- TAX1BP3 (Tax1 binding protein 3)
- LMNA (lamin A/C)
- P2RX5-TAX1BP3 (P2RX5-TAX1BP3 readthrough (NMD candidate))
- DSC2 (desmocollin 2)
- PKP2 (plakophilin 2)
- RYR2 (ryanodine receptor 2)

Gene set: Ventricular Cardiomyopathy
